Gene set: GOBP_REGULATION_OF_DEFENSE_RESPONSE_TO_VIRUS
Species: Homo sapiens
Database: MSigDB 2026.2.Hs, GO biological process
Description: regulation of defense response to virus
Exact source: GO:0050688

Members (59):
MIR26B, MAVS, PML, TNFAIP3, IL23R, IL23A, ITCH, ELMOD2, PCBP2, HERC6, TRAF3IP2, TRAF3, FOXP3, APOBEC3F, PARP9, AIM2, SELENOK, PYCARD, C1QBP, MICB, MUL1, TRIM44, STAT1, TARBP2, TRIM22,
EIF2AK4, TOMM70, APOBEC3G, USP17L2, IL12B, ZDHHC1, LILRB1, IL12RB1, MMP12, ZMPSTE24, ILRUN, RNF216, DTX3L, PPM1B, IFT54, ATG12, RIGI, ATG5, TRIM6, HERC5, PQBP1, HSP90AA1, STING1, RNF26, ZDHHC11,
NT5C2, IL1B, ERCC6, IFNLR1, DHX9, SIN3A, CGAS, ZC3H12A, IRGM
